insulin catabolic process
Homo sapiens, Gene Ontology annotations

The chemical reactions and pathways resulting in the breakdown of insulin.

Identifier: GO:1901143
Synonyms: insulin breakdown; insulin catabolism; insulin degradation
Parent terms: is a protein catabolic process; is a insulin metabolic process
Aspect: biological process
Evidence codes: IBA biological aspect of ancestor; IDA direct assay; IEA electronic annotation; ISS sequence or structural similarity

Genes annotated directly (5):
- CELA2A (chymotrypsin like elastase 2A): involved in, IDA PMID:31358993; IBA
- IDE (insulin degrading enzyme): involved in, IDA PMID:19321446; IDA PMID:9231799; IDA PMID:9830016; IBA
- CEACAM1 (CEA cell adhesion molecule 1): involved in, ISS
- CTSD (cathepsin D): involved in, IEA
- CELA2B (chymotrypsin like elastase 2B): involved in, IBA
